ESRP1 (Homo sapiens): relations recorded in curated interaction databases

ESRP1 interacts with ALG13 (BioGRID) [PMID 34133714]; APBB2 (IntAct) [PMID 32814053]; ARID5A (IntAct/BioGRID) [PMID 32296183]; ATN1 (IntAct) [PMID 32814053]; ATP1A3 (IntAct) [PMID 32814053]; ATXN1 (IntAct/BioGRID) [PMID 25416956, 32296183, 32814053]; ATXN2 (IntAct/BioGRID) [PMID 28514442, 33961781]; BAG6 (IntAct) [PMID 32814053]; BIRC6 (BioGRID) [PMID 29074849]; BMI1 (BioGRID) [PMID 24457600]; CASP6 (IntAct) [PMID 32814053]; CCK (IntAct) [PMID 32814053]; CCT5 (IntAct) [PMID 32814053]; CHAT (IntAct) [PMID 32814053]; CIT (BioGRID) [PMID 31586073]; CRYAA (IntAct) [PMID 32814053]; DAZAP2 (IntAct/BioGRID) [PMID 32296183]; DCTN1 (IntAct) [PMID 32814053]; DNALI1 (IntAct) [PMID 32814053]; ELAVL2 (IntAct/BioGRID) [PMID 28514442]; ESR1 (BioGRID) [PMID 23403292]; ESR2 (BioGRID) [PMID 29509190]; F13A1 (IntAct) [PMID 32814053]; FGFR3 (IntAct) [PMID 32814053]; GPATCH8 (IntAct/BioGRID) [PMID 28514442, 33961781].
ESRP1 interacts with H1-0 (IntAct/BioGRID) [PMID 30021884]; HELZ (IntAct/BioGRID) [PMID 28514442, 33961781]; HSPB1 (IntAct) [PMID 32814053]; HSPD1 (IntAct) [PMID 32814053]; HTT (IntAct) [PMID 32814053]; KIF14 (BioGRID) [PMID 31586073]; KIF1B (IntAct) [PMID 32814053]; KIF20A (BioGRID) [PMID 31586073]; KLF11 (IntAct) [PMID 32814053]; KLHDC7B (IntAct/BioGRID) [PMID 32296183]; KLK6 (IntAct) [PMID 32814053]; KRTAP19-5 (IntAct/BioGRID) [PMID 32296183]; LAMP2 (IntAct) [PMID 32814053]; MED25 (IntAct/BioGRID) [PMID 32296183]; MIR106A (BioGRID) [PMID 28431233]; MIR106B (BioGRID) [PMID 28431233]; MIR128-2 (BioGRID) [PMID 28431233]; MIR138-1 (BioGRID) [PMID 28431233]; MIR138-2 (BioGRID) [PMID 28431233]; MIR141 (BioGRID) [PMID 28431233]; MIR155 (BioGRID) [PMID 28431233]; MIR15B (BioGRID) [PMID 28431233]; MIR19B1 (BioGRID) [PMID 28431233]; MIR19B2 (BioGRID) [PMID 28431233]; MIR200A (BioGRID) [PMID 28431233].
ESRP1 interacts with MIR200C (BioGRID) [PMID 28431233]; MIR20B (BioGRID) [PMID 28431233]; MIR21 (BioGRID) [PMID 28431233]; MIR222 (BioGRID) [PMID 28431233]; MIR25 (BioGRID) [PMID 28431233]; MIR29C (BioGRID) [PMID 28431233]; MIR34A (BioGRID) [PMID 28431233]; MIR34B (BioGRID) [PMID 28431233]; MIR363 (BioGRID) [PMID 28431233]; MIR9-1 (BioGRID) [PMID 28431233]; MIR98 (BioGRID) [PMID 28431233]; MIRLET7A1 (BioGRID) [PMID 28431233]; MIRLET7A2 (BioGRID) [PMID 28431233]; MIRLET7A3 (BioGRID) [PMID 28431233]; MIRLET7B (BioGRID) [PMID 28431233]; MIRLET7C (BioGRID) [PMID 28431233]; MIRLET7D (BioGRID) [PMID 28431233]; MIRLET7F2 (BioGRID) [PMID 28431233]; MIRLET7G (BioGRID) [PMID 28431233]; MIRLET7I (BioGRID) [PMID 28431233]; MRPS24 (BioGRID) [PMID 34133714]; NUP58 (IntAct) [PMID 32814053]; OPTN (IntAct) [PMID 32814053]; OXER1 (IntAct/BioGRID) [PMID 32296183]; PAK6 (BioGRID) [PMID 33961781].
ESRP1 interacts with PECAM1 (IntAct) [PMID 32814053]; PLD1 (IntAct) [PMID 32814053]; PRC1 (BioGRID) [PMID 31586073]; PRR20A (BioGRID) [PMID 32296183]; PRR20B (BioGRID) [PMID 32296183]; PRR20C (BioGRID) [PMID 32296183]; PRR20D (IntAct/BioGRID) [PMID 32296183]; PRR20E (BioGRID) [PMID 32296183]; PSPC1 (BioGRID) [PMID 35831314]; RANBP2 (BioGRID) [PMID 33961781]; RBPMS (IntAct/BioGRID) [PMID 28514442, 33961781]; RBPMS2 (IntAct/BioGRID) [PMID 28514442, 32296183, 33961781]; RGPD3 (IntAct/BioGRID) [PMID 28514442, 33961781]; RGPD5 (IntAct/BioGRID) [PMID 28514442, 33961781]; RGPD6 (IntAct/BioGRID) [PMID 28514442, 33961781]; RGPD8 (IntAct/BioGRID) [PMID 28514442, 33961781]; RNF11 (IntAct) [PMID 32814053]; RNF111 (BioGRID) [PMID 26522722]; RNF2 (BioGRID) [PMID 24457600]; SDC2 (IntAct) [PMID 32814053]; STK38 (BioGRID) [PMID 35831314]; TARDBP (IntAct) [PMID 32814053]; THUMPD3 (IntAct/BioGRID) [PMID 28514442, 33961781]; TRIM50 (BioGRID) [PMID 28431233]; TTR (IntAct) [PMID 32814053].
ESRP1 interacts with UBQLN1 (IntAct) [PMID 32814053]; VIM (IntAct) [PMID 32814053]; WFS1 (IntAct) [PMID 32814053]; ZC3H10 (BioGRID) [PMID 34133714]; ZNF703 (IntAct/BioGRID) [PMID 28514442, 33961781].